Organism: Homo sapiens
Source: Enrichr library GO Biological Process 2026
Set type: genes annotated to a Gene Ontology biological process
Resource: http://www.geneontology.org/

Genes (50):
- ANXA1 (annexin A1)
- ANXA2 (annexin A2)
- C9orf72 (C9orf72-SMCR8 complex subunit)
- CADPS (calcium dependent secretion activator)
- CADPS2 (calcium dependent secretion activator 2)
- CHMP3 (charged multivesicular body protein 3)
- CHMP6 (charged multivesicular body protein 6)
- CLASP1 (cytoplasmic linker associated protein 1)
- CLASP2 (cytoplasmic linker associated protein 2)
- CPLANE2 (ciliogenesis and planar polarity effector complex subunit 2)
- CPLX1 (complexin 1)
- CPLX2 (complexin 2)
- EXPH5 (exophilin 5)
- FGA (fibrinogen alpha chain)
- FGB (fibrinogen beta chain)
- FGG (fibrinogen gamma chain)
- HAP1 (huntingtin associated protein 1)
- IL1RAPL1 (interleukin 1 receptor accessory protein like 1)
- LGI3 (leucine rich repeat LGI family member 3)
- MC5R (melanocortin 5 receptor)
- NSF (N-ethylmaleimide sensitive factor, vesicle fusing ATPase)
- POMC (proopiomelanocortin)
- RAB21 (RAB21, member RAS oncogene family)
- RAB26 (RAB26, member RAS oncogene family)
- RAB27A (RAB27A, member RAS oncogene family)
- RAB27B (RAB27B, member RAS oncogene family)
- RAB2B (RAB2B, member RAS oncogene family)
- RAB33B (RAB33B, member RAS oncogene family)
- RAB37 (RAB37, member RAS oncogene family)
- RAB3A (RAB3A, member RAS oncogene family)
- RAB5A (RAB5A, member RAS oncogene family)
- RAB9A (RAB9A, member RAS oncogene family)
- RALA (RAS like proto-oncogene A)
- RIMS2 (regulating synaptic membrane exocytosis 2)
- RUFY4 (RUN and FYVE domain containing 4)
- S100A10 (S100 calcium binding protein A10)
- SEPTIN1 (septin 1)
- SEPTIN4 (septin 4)
- SEPTIN5 (septin 5)
- SMCR8 (SMCR8-C9orf72 complex subunit)
- SNCA (synuclein alpha)
- STX4 (syntaxin 4)
- STXBP5 (syntaxin binding protein 5)
- STXBP6 (syntaxin binding protein 6)
- SYT1 (synaptotagmin 1)
- SYTL4 (synaptotagmin like 4)
- TPCN2 (two pore segment channel 2)
- UNC13D (unc-13 homolog D)
- VAMP2 (vesicle associated membrane protein 2)
- WDR41 (WD repeat domain 41)

Gene list: Regulation of Exocytosis (GO:0017157)
